Set: TUBA1B
Species: Homo sapiens
Database: Enrichr library BioPlex 2017
Set type: proteins that physically interact with the named protein or belong to its complex
Resource: http://bioplex.hms.harvard.edu/

Genes (14):
CCT6B, DLGAP5, TXNDC9, CCT7, CCT4, TUBA1C, TCP11L2, HYAL1, TCP1, CCT6A, TUBA1A, CCT3, MICU1, CCT2
